GO term: fructose metabolic process
Species: Gallus gallus
Database: Gene Ontology annotations
Description: The chemical reactions and pathways involving fructose, the ketohexose arabino-2-hexulose. Fructose exists in a open chain form or as a ring compound. D-fructose is the sweetest of the sugars and is found free in a large number of fruits and honey.
Identifier: GO:0006000
Synonyms: fructose metabolism
Parent terms: is a hexose metabolic process
Child terms with annotated genes: fructose catabolic process (1); fructose biosynthetic process (1)
Aspect: biological process
Evidence codes: IDA direct assay; IEA electronic annotation; ISA sequence alignment

Genes annotated directly (3):
- ALDOB (aldolase, fructose-bisphosphate B): involved in, IEA; ISA PMID:2985560
- KHK (ketohexokinase): involved in, IEA
- SORD (sorbitol dehydrogenase): involved in, IDA PMID:15649778
